immune response
Homo sapiens, miEAA, miRPathDB GO Biological process mature

microRNAs (22):
hsa-miR-29a-3p, hsa-miR-9-5p, hsa-miR-29b-3p, hsa-miR-148a-3p, hsa-miR-155-5p, hsa-miR-223-3p, hsa-miR-33b-5p, hsa-miR-3690, hsa-miR-30c-5p, hsa-miR-214-3p, hsa-miR-429, hsa-miR-139-5p, hsa-miR-4254, hsa-miR-200b-3p, hsa-miR-199a-5p, hsa-miR-451a, hsa-miR-21-5p, hsa-miR-34a-5p, hsa-miR-200c-3p, hsa-miR-1277-3p, hsa-miR-126-3p, hsa-miR-146a-5p
